# temporo-mandibular joint primordium

Organism: Mus musculus
Source: Alliance of Genome Resources curated wild-type expression
Aspect: anatomical structure

Genes expressed here (5):
- Fkbp11 (FK506 binding protein 11): (TS23, RNA in situ) PMID:21267068
- Foxp1 (forkhead box P1): (TS23, RNA in situ) PMID:26969076
- Foxp2 (forkhead box P2): (TS23, RNA in situ) PMID:26969076
- Nefl (neurofilament, light polypeptide): (TS23, RNA in situ) PMID:21267068
- Vasn (vasorin): (TS23, RNA in situ) PMID:21267068

Identifier: EMAPA:18714
Parent terms: is a skeletal joint primordium; part of temporal bone petrous part
